# abnormal body size

Organism: Drosophila melanogaster
Source: FlyBase phenotype annotations (phenotypic class, or the anatomical structure affected)
Aspect: phenotypic class

Phenotype that is an abnormality in body size compared to wild-type animals raised under the same conditions as the animals exhibiting the phenotype.

Genes whose perturbation gives this phenotype (46):
- mTor (mechanistic Target of rapamycin): mTor<ΔP> (adult stage) PMID:26544867; mTor<k17004> (second instar larval stage) PMID:17347671
- Myc (Myc): Myc<2> (adult stage) PMID:26544867
- Mes2 (Mesoderm-expressed 2): Mes2<KG02901> (first instar larval stage) PMID:17029287
- fon (fondue): fon<MB11923> (P-stage) PMID:27585844; fon<Δ24A> (P-stage) PMID:27585844; fon<Δ17A> (P-stage) PMID:27585844
- Rae1 (Rae1): Rae1<EX28> (second instar larval stage) PMID:21874015; Rae1<EXB12> (second instar larval stage) PMID:21874015
- obst-E (obstructor-E): obst-E<CPTI100067> (pupal stage) PMID:28076349; obst-E<CPTI002377> (pupal stage) PMID:28076349
- Ilp8 (Insulin-like peptide 8): Ilp8<ag55> (P-stage) PMID:34099654; Ilp8<MI00727> (P-stage, recessive) PMID:34099654; Ilp8<ag53> (P-stage) PMID:34099654; 4 more
- CycG (Cyclin G): CycG<eoC> (adult stage, larval stage) PMID:26274446; CycG<HR7> (larval stage) PMID:26274446; CycG<HR7> (adult stage) PMID:26274446
- Rho1 (Rho1): Rho1<k02107b> (P-stage) PMID:27585844
- 14-3-3epsilon (14-3-3epsilon): 14-3-3ε<j2B10> (recessive) PMID:18665908
- PI31 (Proteasome inhibitor 31 kDa): PI31<KO> (larval stage) PMID:21529711
- Miro (Mitochondrial Rho): Miro<B682> (larval stage) PMID:16055062
- Cchl (Cytochrome c heme lyase): Cchl<G6848> (P-stage) PMID:27585844
- Mics1 (Mitochondrial morphology and cristae structure 1): Mics1<UAS.ORF.GW.Tag:HA> (third instar larval stage) PMID:28589937
- bcd (bicoid): bcd<CRISPR> (embryonic stage) PMID:38167241
- ohgt (ohgata): ohgt<Ex2> (pupal stage) PMID:27702999; ohgt<Ex2> (adult stage) PMID:27702999
- l(1)1Fc (lethal (1) 1Fc): l(1)1Fc<6> (P-stage) PMID:27585844
- Nipped-B (Nipped-B): Nipped-B<407> (adult stage) PMID:26544867
- Ten-m (Tenascin major): Ten-m<MI02844> (P-stage) PMID:27585844
- pico (pico): pico<k1> PMID:19000833
- Akt (Akt kinase): Akt<1> (recessive) PMID:10962553; Akt<1> (embryonic stage, recessive) PMID:10962553; Akt<1> (pupal stage, recessive) PMID:10962553
- Pka-R1 (Protein kinase, cAMP-dependent, regulatory subunit type 1): Pka-R1<MI00323> (P-stage) PMID:27585844
- Antp (Antennapedia): Antp<72j> (P-stage) PMID:27585844
- Pex1 (Peroxin 1): Pex1<s4868> (larval stage, recessive) PMID:21669930
- gt (giant): gt<1> (third instar larval stage) PMID:20816678; gt<E6> (third instar larval stage) PMID:20816678; gt<1> (pupal stage) PMID:20816678; 1 more
- rtv (retroactive): rtv<G17427> (P-stage) PMID:27585844
- Tb (Tubby): Tb<1.DsRed(Unk)> (second instar larval stage) PMID:21913310; Tb<1.DsRed(Unk)> (pupal stage) PMID:21913310; Tb<1.DsRed(Unk)> (third instar larval stage) PMID:21913310; 1 more
- lov (jim lovell): lov<47> (adult stage) PMID:23620738; lov<47> (larval stage) PMID:23620738
- Mkp3 (Mitogen-activated protein kinase phosphatase 3): Mkp3<P1> (embryonic stage, germline clone, maternal effect) PMID:14701731
- ecd (ecdysoneless): ecd<1> (larval stage, heat sensitive) PMID:25476260
- TwdlL (TweedleL): TwdlL<93> (larval stage) PMID:33292106
- CrebB (Cyclic-AMP response element binding protein B): CrebB<S162> (adult stage) PMID:10230797
- Zdhhc8 (Zinc finger DHHC-type containing 8): Zdhhc8<KO1> (larval stage) PMID:30735487
- P5CDh1 (delta-1-Pyrroline-5-carboxylate dehydrogenase 1): P5cdh1<f04633> (pupal stage, recessive) PMID:21168532
- Dnaaf5 (Dynein axonemal assembly factor 5): Dnaaf5<27> (larval stage) PMID:25232951
- Eno (Enolase): Eno<e01615> (P-stage) PMID:27585844
- kud (kuduk): kud<KO> (larval stage) PMID:28716842
- lic (licorne): lic<d13> (third instar larval stage) PMID:19917724
- l(1)EN6 (lethal (1) from Eugene Nonautonomous 6): l(1)EN6<1> (P-stage) PMID:27585844
- Lgr3 (Leucine-rich repeat-containing G protein-coupled receptor 3): Lgr3<ag1> (P-stage) PMID:34099654
- Nuak (Nuak family kinase): Nuak<17289> (P-stage) PMID:32320396
- Set8 (SET domain containing 8): Set8<20> (pupal stage, recessive) PMID:35404465
- park (parkin): park<P23> PMID:20869429
- Trxr1 (Thioredoxin reductase 1): Trxr1<G0481> (P-stage) PMID:27585844
- NAT1 (NAT1): NAT1<ex1> (pupal stage) PMID:17716306
- MTPAP (mitochondrial poly(A) polymerase): MTPAP<KO> (larval stage) PMID:27176048

Further genes annotated to more specific terms (237):
Act57B, Actn, Adck1, AIF, Akh, Alas, Alk, amon, AMPKalpha, ApepP, apn, Arc1, AspRS, Atf3, Atg1, Atg8a, atl, ATP7, B4, BHD, Blimp-1, blw, boss, btsz, bun,
Caf1-105, CASK, Cdk4, cert, CG3511, CG4743, CG8093, chico, Chsy, CIA30, clu, Col4a1, Coq2, Csk, CSN4, CSN8, Ctps, CycC, CycD, Cyp6g2, DAAM, Dbct, DCP2, Ddc, Ddx1,
Dis3l2, dlg1, drd, dsb, dve, e(y)3, Echs1, eIF4EHP, Esyt2, Exd2, Fa2h, fh, fiz, flw, foxo, fz2, gammaCOP, Gasp, gbb, Gem3, gig, Glyp, Glys, GPHR, Hand,
Hcf, hfp, hob, Hph, Hr4, Hrb27C, hyx, Ide, Ilp2, Ilp6, ImpL2, InR, Inx2, Iswi, jhamt, klu, l(2)gl, Lerp, lilli, lin-28, Lk6, lncRNA:Irar, Lnk, Lrp4, Lrrk,
Lsd-1, Lst8, M(2)53, M(2)58F, Marf, Max, MBD-like, Mcm10, Mcm6, Mesh1, mi, mio, mip130, mir-8, mir-ban, Mnt, mrn, mTerf3, Mybbp1A, nclb, Ndg, Nelf-A, Nf1, Nnk, Noc1,
nom, Nop60B, Nopp140, Ns3, Nup154, obst-A, ome, Orai, Orct2, osi, p38b, path, pdgy, Pdk1, Pdp1, Pex3, Pex7, Pez, PheRS-m, Pi3K21B, Pi3K92E, pig, PIP4K, pix, Pngl,
PNPase, PolG1, PolrMT, ppan, pph, pros, Pten, Ptth, pzg, Rab5, RanBPM, Ras85D, Rassf, Rheb, rictor, rk, RNaseZ, rp, RpL27A, Rpn10, rpr, RpS21, RpS26, RpS3, Rpt4,
rst, S6k, sav, sbr, sby, scat, SCCRO3, schlank, scny, scrib, sd, Sec6, Sgsf, shf, shr, Sirt6, Slik, slm10A, Sln, Smn, sNPF, Snr1, SREBP, srl, Srrm1,
Srrm234, std, step, Stim, sturkopf, Syx7, Tango14, TBC1d7, tbd, Tcs3, Tctp, teq, tkd, tn, Top2, tor, Tps1, tRNA:iMet-CAT-1-3, TSG101, ttm50, tw, twf, tyn, uex, uif,
upd2, Urm1, Vein-dominant, ven, Vps25, Wdr24, we, wrd, wts, y, yki, Zyx

Identifier: FBcv:0000665
Synonyms: body size defective
Parent terms: is a visible; is a abnormal size
Child terms with annotated genes: decreased body size (209); increased body size (38)
